Transcription factor: TEAD3 (TEA domain transcription factor 3)
Species: Homo sapiens
Database: ChEA3 tissue library, ovary
Content: genes co-expressed with the factor in samples of this tissue

Co-expressed genes (300):
REM1, KLHL32, GTPBP3, DES, RPL13AP3, C6orf136, ADAM33, LINC01347, CDC42BPG, KRT18P59, LZTS1, PIN4P1, TRBV5-7, SMCO3, ZFP41, VPS37B, LYPLA2P3, CHRM4, AC019185.2, ALG1L12P, MTND6P32, MTND3P12, MPPED2, RAC1P5, AC133965.1,
AJ239321.3, RP11-525E9.1, RP11-108M12.2, UBE2L2, RP11-707O23.5, HIGD1AP9, AC093166.3, RP11-109M19.4, RP11-478C6.2, CTC-512J12.7, CSPG4P13, RP11-260A9.1, RP11-39E3.5, TRBV24-1, RP11-810F22.1, RP11-1H15.1, C2orf81, POLR2A, MYBPC2, CHRDL2, RP11-288H12.3, RP11-98L5.5, LIMS2, OR7E13P, ATP5F1AP4,
ELFN1, AC003002.4, RP11-301M17.1, FUZ, OR5BD1P, RP11-758M4.3, ZNF541, CTD-2555K7.3, TRIM26BP, H3P26, RP11-397P13.6, RP11-341D18.6, SRMP2, FAM218A, CNR1, USP21, TRBV15, KIF28P, PCDHGA8, KDM5D, KRT8P50, SPDYE21, AC145141.1, MYF6, ANKRD19P,
RP11-588L15.1, RHEBP1, ICAM2, HMGXB4, OR7A19P, ADAM20P1, ZNF512B, RP3-511B24.5, PPM1AP1, ACTN4, TRAV24, HTATSF1P2, SLC35E2A, RP13-585F24.1, RP11-12A20.6, GCNT7, XXBAC-BPG111L9.8, ADAMTS14, CDV3P1, OLFML2A, RP11-712B9.6, DLEU7, USP9YP3, WASH4P, MECP2,
C3orf49, OR4A3P, TRBV16, ENTREP2, GAPDHP21, FFAR1, PNMA3, CYP4F62P, DLX6, MAPKBP1, ZNF454, CSPG4P11, ZNF670, CXCR5, NAGK, ARHGEF34P, AP000889.1, OR52E4, USP41P, RP11-259P15.4, CIMAP1A, PCDHB14, PRSS27, RP11-291L22.9, AC006262.11,
RP11-752P2.1, PCDH1, MTCO1P9, RP11-468H14.1, XXBAC-B562F10.11, MYH11, APELA, RPL18AP7, AC011530.4, DYNC1I2P1, RP5-890O15.3, HSPB1, RP11-157K17.5, KDM6B, CIRSR, PLD2, COL16A1, CLC, TMEM81, IGKV1OR9-2, SLC52A1, RP11-144O23.8, HMCN2, RPS10P2, TMPRSS5,
GBP6, AC008155.1, UBE2CP1, C2orf69P3, ARHGEF17, CTD-2301A4.3, TRBV7-4, AGPAT3, ADAMTS5, EVPL, SNX18P14, HLA-F, RAB17, ELF4, NPTX1, RBM38, AZU1, ITPK1, PCBP4, ALKBH4, PVRIG2P, PLXNB1, TNS2, SHROOM4, OR7E128P,
AL360294.1, SLC25A29, MTND4P12, DND1, RP11-175B9.2, CPEB4, TBC1D17, SDC3, UBTF, PCDHB15, NSUN2, PROX2, BICDL2, GARIN5A, ARMH4, FAM86DP, RP11-298A10.1, CNN1, ITGA2B, SPATA6, EIF4BP7, ZXDC, PRDM11, PLEKHA2, RP3-425P12.4,
RP11-322E11.1, ZNF469, LRP4, CLCP1, SOX12, CUL7, NSUN5P1, SPON2, RP11-351I21.6, CYREN, ACE, SPTBN5, HDAC5, PLAGL2, USP24, FIP1L1, TMIE, HSPA8P15, RP11-552E4.2, DRC10, RPS18P9, POM121B, CCDC157, EXOC3, MIDN,
RP11-1236K1.8, HS6ST1, TSPAN9, ZDHHC1, RP13-580B18.2, UBE2O, DOK7, LEMD2, GJB3, ADAMTS2, PTP4A3, SLC13A4, ATP7B, MAP2K7, CTD-2027I19.2, SLC35E1, ZNF833P, FAM193B, SH3TC2, LYAR, BUB1P1, ARGFXP2, KRT17P1, CASKIN2, RCC2P4,
VANGL2, ZMIZ1, SLC67A1-AS, STAG3L3, KAT5, EVC, MARK2P12, CCDC186, FARP1, TRO, RP11-133N21.7, ZNF568, RTEL1, IRF4, PDLIM3, MAN1B1, TXLNA, OR7E22P, MUC2, GRIK4, CLUHP6, FLRT1, IFT43, DAB2IP, CRTC1,
ZNF365, GRIK5, SCN4A, AHDC1, RP11-212J19.1, PLEKHG5, CHSY1, FBXO46, GS1-259H13.7, DUS2, ZBTB9, HDAC7, SNED1, GLIS2, MOV10, ELN, LZTS2, CBLC, FAM90A20, AGAP1, RP11-466F5.6, TSPAN33, PPL, NCOR2, ZNF618
